GOBP_RESPONSE_TO_FUNGUS
Mus musculus, MSigDB 2026.2.Mm, GO biological process

response to fungus

Exact source: GO:0009620

Members (72):
Ang, Ang2, Ang4, Ang5, Ang6, App, Arg1, Atg5, Bak1, Bcl10, Btk, Camp, Card9, Cd209b, Clec1a, Clec4a2, Clec4d, Clec4e, Clec4n, Clec7a, Cotl1, Crk, Ctsg, Cx3cr1, Cxcl1,
Defb19, Defb42, Elane, Fam3a, Gapdh, Gapdhrt, Gapdhrt2, Gpr15lg, Hamp, Hamp2, Hrg, Il17a, Il17ra, Il17rc, Il25, Il36rn, Jagn1, Klrh1, Leap2, Ltf, Malt1, Mpo, Myd88, Myo1f, Ncf1,
Nlrp10, Npy, Pik3cd, Pla2g5, Plcg2, Pomc, Ptx3, Rarres2, Scimp, Slc22a19, Spag11a, Spi1, Spon2, Syk, Tac1, Tgfb1, Tlr2, Trim62, Tslp, Usp15, Vip, Zbp1
